# ZNF695 (zinc finger protein 695)

Organism: Homo sapiens
Source: ChEA3 tissue library, osteoblast
Content: genes co-expressed with the factor in samples of this tissue

Co-expressed genes (300):
CENPM, SUV39H2, HAUS1, VRK1, TMEM14B, RPP30, UBE2T, PTTG1, CENPN, PHF5A, PSMB1, PAFAH1B3, SUMO2, CKS1B, DTYMK, PCLAF, SAC3D1, PPIH, XTBD1, GMNN, ECSCR, CENPH, RFC4, PSMA2, RPS18,
RPA3, COA1, TIPIN, MRPL22, SPC25, SNRPD2, STRA13, MRPS11, PSMB3, STOML2, SNRPC, RPS21, PARPBP, MED6, LRR1, CKS2, PSMA6, NDUFB9, C1QBP, GPR87, MRPL1, NUP35, CCDC63, LIN52, MRPL11,
ZMAT5, SGO1, DGCR6L, SF3B5, RPL29, RPL32, COA4, DEFA1, ENHO, THAP7, MTFP1, NDUFB7, ISG20, EMC3-AS1, MRPL28, PSPHP1, NHP2, TOMM6, ELP5, EIF3K, NDUFB11, MRPL21, NSMCE2, MRPS15, RPS29,
MRPL23, MRPL52, MRPL39, SAAL1, APOC1, PSMB6, MRPL27, ESCO2, RPL24, FAU, RANBP1, MRPL16, RP11-465B22.3, CENPQ, MRPL46, CCDC138, NDUFS8, ZNF511, PRELID3B, MRPL14, ZNHIT3, POLR2F, MRPL54, ASRGL1, RPL39L,
SNRPG, SCNM1, RGS10, COX8A, MYL6B, PSMB4, ELOB, BUB3, PQBP1, NSL1, GSTZ1, COX5B, PXMP2, AC012314.1, AC012314.2, AC012314.3, AC012314.4, AC012314.5, AC012314.6, ANAPC15, KNSTRN, MRPL48, MRPL12, HSBP1, NPM3,
NDUFV2, FEN1, ISY1, DCXR, MRPS23, COMMD4, COA3, FBL, UFD1, RPL26L1, COX5A, CYC1, TMEM18, SARNP, MRPS18A, UQCC2, NAXE, HINT2, GADD45GIP1, UQCRQ, BID, FAM216A, ARL6IP4, SNRPD1, NUDT1,
FAM241B, NT5C3B, SNRPD3, TMEM256, UBE2S, EMC9, LSM3, RPS20, DMC1, NDUFS6, AURKA, COX6A1, C19orf48P, EXOSC5, SNRNP25, POLR2I, CMSS1, ATP5MG, RPL39, ATP5PD, UQCRH, EXOSC3, NDUFA13, TOMM22, UQCC3,
MRPL18, EIF3M, OIP5, GINS3, SIVA1, UXT, CIAO2B, RPS15A, CIAO2A, TRNAU1AP, STX8, OLA1, RBX1, AC010970.2, NDUFA11, CENPA, CACYBP, NSMCE4A, DERA, ATP5PO, LIPE, NGDN, POLR2G, CHCHD2, NME1,
GLRX3, RFC2, IFI27, MAIP1, COX4I1, CCDC51, POLB, TMEM54, MRPL51, CHAC2, ERH, POP7, BOLA2, PSMD4, KHDC1, AURKAIP1, ISG15, RPL35A, MACROD1, THG1L, LRRC74BNL, BTF3, GFER, RPL30, MAD2L1,
SPATA33, RNF181, TIMM10, MRPS12, HINT1, MRPL30, MRPS22, SDHB, MRPS17, CDKN2A, EMC4, SURF2, PECAM1, NUP37, RPS7, MRPS28, LYAR, ATP5F1C, MRPS24, ANAPC11, SCAND1, COX7B, LYRM4, ARHGEF39, UQCRFS1,
TFAM, RPS10, BAD, HSCB, NDC80, MRPL57, UQCR10, SKA2, NDUFS3, PPCDC, TBCA, PNPLA4, MRPL40, MEA1, ATP5MC1, ROMO1, LCE1B, COX7A2, TUBA5P, FRG1, GINS2, ORC6, EEF1B2, RPS13, BOLA2B,
PFDN4, WDR74, PSMB7, POLR3K, CAMK4, POP4, HRAS, ECI1, CMC2, NFU1, COX6B2, NDUFB6, NDUFB8, RPS11, POLR1H, RAD51AP1, C11orf98, GPN3, RPL19, PRPSAP2, RHEBL1, LSM2, RPS2, SMIM26, LDHB
